GO term: histone glutaryltransferase activity
Species: Rattus norvegicus
Database: Gene Ontology annotations
Description: Catalysis of the reaction: glutaryl-CoA + histone = CoA + H+ + N6-glutaryl-histone.
Identifier: GO:0106229
Parent terms: is a peptide glutaryltransferase activity; is a histone modifying activity
Aspect: molecular function
Evidence codes: IEA electronic annotation; ISO sequence orthology

Genes annotated directly (1):
- Kat2a (lysine acetyltransferase 2A): enables, IEA; ISO
